Disease: tendinitis
Species: Drosophila melanogaster
Database: Alliance of Genome Resources disease annotations
Description: Clinical syndrome describing overuse tendon injuries characterized by a combination of PAIN, diffuse or localized swelling, and impaired performance.
Identifier: DOID:971
Synonyms: tendinitides; Tendinopathies; Tendinopathy; Tendinoses; Tendinosis; Tendonitides
Parent terms: is a muscular disease; is a myositis; is a Tendon Injuries
Evidence codes: IEA electronic annotation

Associated genes (3):
- arr (arrow): marker via orthology, IEA based on Lrp5 (Rno)
- Ccn (Ccn): marker via orthology, IEA based on Ccn2 (Rno)
- mfas (midline fasciclin): marker via orthology, IEA based on Postn (Rno)
